# Naltrexone Action Pathway

Organism: Homo sapiens
Source: PathWhiz, Enrichment Map gene sets

Genes (30):
FXYD2, CACNA1A, HTR1A, ATP1A2, CHRNA4, KCNIP2, GRIN2A, ATP1B4, SCN10A, ATP1A3, GRIN3A, PCSK2, KCND2, DRD1, CHRNB2, ATP1B2, SLC6A2, ATP1B1, SLC6A3, ADRA1A, ATP1A1, GRIN1, SLC6A4, OPRM1, CACNA2D2,
ATP1A4, SCN1B, POMC, ATP1B3, CACNB1

Identifier: PW000664
